microRNA set: GO0070431 nucleotide binding oligomerization domain containing 2 signaling pathway
Species: Homo sapiens
Database: miEAA, miRWalk GO mature

microRNAs (15):
- hsa-miR-98-5p
- hsa-miR-192-5p
- hsa-let-7b-5p
- hsa-miR-7-5p
- hsa-miR-324-5p
- hsa-miR-24-3p
- hsa-miR-215-5p
- hsa-miR-30e-5p
- hsa-miR-335-5p
- hsa-miR-1-3p
- hsa-miR-320a-3p
- hsa-miR-96-5p
- hsa-miR-373-3p
- hsa-miR-124-3p
- hsa-miR-30e-3p
